Transcription factor: BCL6B (BCL6B transcription repressor)
Species: Homo sapiens
Database: ChEA3 tissue library, innate immunity
Content: genes co-expressed with the factor in samples of this tissue

Co-expressed genes (300):
KIF4CP, IGLV3-1, PRSS2, TEX13D, XTBD1P2, RP11-348M3.6, OR4K2, RP11-552J9.1, CTC-505O3.1, RP3-455H14.1, CTD-3093B17.2, MTCO1P56, RP11-652G5.2, RP11-73M18.11, RP11-59H7.1, IGLV3-12, AC013470.8, AGGF1P10, CTB-2L9.1, CABP5, RPL17P37, RP11-451O13.1, RP11-363I22.3, HNF1B, HMGN1P8,
PRDM12, RP11-640N20.1, PGM5P4, RP11-804F13.2, RP11-266L9.3, HHIPL1, MTMR8, DMRTC2, RP11-755J8.1, C9orf43, UBE2D3P2, RP11-289I10.2, ZNF616, RP11-212P7.1, FAM194C, TRIM62, BEND3P1, RP11-401N16.2, EGF, RPL13AP23, RP11-38C17.1, DSCAML1, AL356289.1, SLC25A42, CADPS2,
RP11-114F3.2, PRSS1, PCDHGC5, APOM, RTTN, WDR5B, RP11-98J23.1, POM121L1P, MRPS21P9, ADCY10, UBA52P7, EEF1B2P1, SLC6A16, GYPE, MAST3, KRT42P, RP11-345J4.6, CYP3A7, RP11-192C21.1, PRSS55, PALB2, GPR75, PCDHGB2, RP11-727F15.14, IGHV3-74,
DOC2GP, RP11-175P13.3, PRAMENP, CH17-125A10.1, RP3-472M2.2, KRT18P41, RP11-167N24.3, ZNF382, STPG2, SULT2B1, RPL30P14, MKX, DNAJB7, IGHJ6, RP11-6B6.3, BMS1P7, DUX4L19, PMP2, RP11-1012A1.4, C16orf82, ZNF138, EEF1AKMT2, ECT2L, LIN9, PABPC1P1,
G6PC2, H1-12P, AC092106.1, LBHD1, POMT1, IGLC5, CHIAP2, ADAMTSL2, TBC1D27P, KLHL11, ZSCAN22, COL4A4, SULT1C5P, DUSP8P5, VWA2, PFN4, TARS2, DUX4, AC005300.5, ANGPTL1, HNRNPA1P3, HMGN1P10, KCNQ5, ITSN2, RP11-791G16.2,
RP11-255H23.2, MPIG6B, MGAT4EP, NEURL1, AC006987.4, RP11-613M5.2, ADCY10P1, EGFL6, ASB15, RP11-333E13.2, ZNF570, SPDYE9, RGS22, RPL7AP26, SMIM15, CCDC13, RP11-102M11.1, SPDYE11, MTRNR2L5, PIGO, FOXO1, GLUD1P3, WFDC12, CCDC28A-AS1, EXOC2,
ADAMTSL5, GYPA, KRABD5, MED15P9, IGLC1, MMS19, DLX6, IGSF9B, ZNF574, FAAHP1, TMPRSS7, BBS12, AIPL1, RADX, SLC47A2, TTN, RPS18P12, ZCWPW2, TP53I11, PRUNE1, PTPRVP, FLT4, TERF1, RNF123, MRPL53P1,
DDX20, SMYD5, RP1-223H12.5, AGGF1P8, ZBTB14, EFHD1, HYLS1, CTA-276O3.4, LRRC56, RNF216P1, CCDC148, FADS6, JPH3, APOBEC3C, WDR70, AGAP12P, TPTE2P1, TMEM232, NCBP1, UBR7, CTD-3138B18.4, RP11-701H24.9, CUZD1, SLC18A1, KIZ,
RBM45, UBE2Q2P2, TBC1D5, CREB1, RP11-778D9.4, CRCP, FUT6, PCSK7, AC019109.1, NOL10, RP11-345P4.6, ACBD6, SDHAP1, FBXO2, FCRL1, RP11-175B9.3, VPS13B, SLC25A38, HRG, DHRS1, CSNK1A1P1, AC005086.1, RP11-96O20.4, BICDL2, TIAM2,
RP11-179A10.2, DRC12, NPM1P17, RP6-218J18.2, UNC45A, ELOCP33, MED21, COL9A1, RP11-390M11.1, TFCP2, GJD4, STPG1, CD300LD, KLF2P2, LMBR1, AKAP10, RPS20P22, HIF1AN, SULT2A1, PATE4, ZNF157, IGHVII-23-1, AGFG2, RNF222, TSPAN31,
MAP4K1, AACSP1, LRRFIP1P1, RBPMS, RBM4B, SLC25A41, KBTBD12, MEF2C, ANKZF1, OXSM, RP11-261C10.7, IGDCC3, CTSLP2, PCDHB9, DNAH12, PCDHGA6, THOP1, GPR4, B3GNT7, THBS3, SPATA2P1, ACYP1, ADH6, BRCC3, NCOA5,
KLHDC1, RP3-449O17.1, EPS15L1, CD79A, BEST3, MUC21, ADAM29, PBOV1, PTER, MAPKAPK5, ZNF66, ANXA8, PEX39, BHMT2, RP11-365F18.3, MYOM2, NUDT4B, NUDT4P2, ZNF107, ASZ1, SLC10A1, AC092933.4, DCHS2, XXBAC-BCX105G6.12, RPL30P11
